uv2
Caenorhabditis elegans, WormBase anatomy annotations

uterine-vulval cell, medial position of three ut cells.

Identifier: WBbt:0006792
Parent terms: is a uterine-vulval cell
Child terms with annotated genes: Z4.apapaapa (1); Z4.apaappap (1); Z1.pappaapa (1); Z1.papappap (1)

Genes expressed here (10):
- lev-8 (AcetylCholine Receptor): WBPaper00025035
- lim-6 (LIM/homeobox protein lim-6): WBPaper00003509 | enriched, WBPaper00065841
- smf-1 (NRAMP-like transporter smf-1): WBPaper00035485
- cog-1 (Homeobox domain-containing protein): WBPaper00005610 | enriched, WBPaper00065841
- gly-2 (Alpha-1,6-mannosylglycoprotein 6-beta-N-acetylglucosaminyltransferase): WBPaper00005377
- nck-1 (NCK (Non-Catalytic region of tyrosine Kinase) adaptor protein family): WBPaper00038275
- sek-1 (Dual specificity mitogen-activated protein kinase kinase sek-1): WBPaper00005102
- nud-1 (Nuclear migration protein nudC): WBPaper00004895
- nhr-40 (Nuclear hormone receptor family member nhr-40): WBPaper00028428
- mua-6 (Intermediate filament protein ifa-2): WBPaper00006210

Genes expressed here: enriched, WBPaper00065841 (345):
K02B7.3, C39B10.3, lips-16, ttr-2, Y47G6A.15, pat-12, ZC513.7, T28C12.6, pqn-89, linc-41, F49E2.2, Y37A1A.3, ugt-31, fipr-29, ule-5, K02E10.6, abf-2, mlck-1, ttr-45, C48B4.8, F29B9.8, dlg-1, F35A5.2, xtr-1, F09E10.1,
R08A2.7, C16B8.3, srp-6, nssp-41, C10B5.3, clec-241, C51E3.6, abts-2, cal-5, C07A4.3, Y113G7B.14, ZK930.2, Y73B6A.1, hsp-43, nhr-170, C50B8.5, best-15, F18G5.6, tmed-13, ttr-8, pals-34, sto-1, C30B5.6, rhy-1, cest-4,
F30A10.13, F54F7.3, D1086.6, Y73B6A.16, swm-1, F53A9.6, C27A7.3, nhr-69, pes-8, Y57E12B.10, lec-4, C06A12.3, C10G8.4, ule-1, R07A4.2, F49H12.7, ugt-4, F10E9.12, shc-2, pgp-11, unc-105, dyf-7, K08D8.6, nhr-76, nep-4,
C02H6.3, nlp-40, nas-4, F28H1.4, Y57G11C.1143, R11H6.4, C09F9.7, K10C2.7, D1046.4, tyr-2, Y37D8A.19, scl-18, D2007.1, C46A5.1, ZK899.2, pept-2, Y116F11B.17, F47B10.5, flor-1, C01G5.5, K11H12.6, pfn-2, C48E7.1, ule-4, F35E12.4,
F54D1.6, Y45F10C.2, C36E6.8, C10A4.9, pin-2, T23B3.2, ttr-14, fln-2, gtnt-40, C10C5.4, T14A8.2, B0416.11, nas-5, Y25C1A.14, F25B3.4, K07A1.13, nep-14, anr-32, C17G1.5, C06B8.7, C30G7.4, F23F1.6, nex-1, Y37A1A.4, mlc-4,
M02D8.2, F59A6.12, linc-21, ZK813.3, H01G02.1, C46C2.5, mboa-3, Y51H7C.1, chca-1, Y47G7B.2, D2096.5, npr-16, H29C22.1, cpi-1, mlp-1, lag-1, F08F1.4, hint-3, chpf-1, lec-3, pals-27, lec-1, ppw-1, C08A9.10, F56B6.6,
C14A4.7, dct-6, F15D4.5, srx-134, rtkn-1, B0353.1, F54F7.9, ifa-4, C09G9.8, ttr-32, C08F11.12, nmy-1, spin-1, F14F7.7, ZC412.10, F53H4.2, dgn-1, T08D10.3, F55D12.5, tth-1, ceh-63, F55C10.5, bam-2, vab-23, D1086.11,
W05B10.3, F43G6.4, moc-5, gpn-1, ephx-1, H09G03.1, Y51H7C.13, Y45F10C.4, ule-2, C04E6.12, F43C1.5, ZK1290.10, lec-12, C50B8.6, R02D5.3, nac-2, K09A9.8, clh-1, fbxa-105, ugt-24, T25B2.2, F27D9.7, F56C9.8, F17E9.3, F47E1.4,
nhr-210, F52G3.5, rnp-9, C02F12.5, C17H12.11, C10G8.8, F36G3.1, Y106G6D.8, srm-3, K07A1.6, mlc-7, C47D12.5, E04F6.8, ZK669.5, ajm-1, C55A6.12, F25H5.8, nmgp-1, F54F7.14, ifb-1, sth-1, ttr-15, spex-3, mnm-2, Y36E3A.2,
tag-343, F53A2.10, K11D12.13, itm-2, acp-1, F31D5.1, D1086.10, D2096.13, dhs-21, C33G8.2, ets-10, C54F6.5, zig-9, K10C2.14, pugs-6, tag-120, ZK795.6, K12D9.1, T24B8.4, Y39H10B.2, stha-3, Y71H2AM.12, F14F7.5, valv-1, C53C11.5,
C15A11.4, ipmk-1, C10C5.3, C04G2.10, D1086.19, K02G10.15, F19C6.8, fln-1, ttr-51, set-11, ZK669.2, fkh-6, F55D12.2, col-116, F27D9.13, C18E9.9, nccd-1, C29F9.6, Y94H6A.10, C41G11.1, ugt-49, F30A10.14, sox-2, F38B2.6, pals-26,
C04C11.1, F07G6.10, rnh-1.3, F19G12.9, lim-8, T03D8.6, nex-3, F17H10.2, F19B2.5, ttr-34, F58D5.2, snb-2, F22H10.3, pitr-6, clec-97, pes-23, K10C2.8, F19G12.10, H06I04.6, F25B3.5, dhhc-11, C36B1.6, F22B5.6, rnh-1.1, pak-1,
itr-1, irld-30, ZK813.2, W03G11.2, F35E12.6, clc-1, T01B6.1, C05D12.2, djr-1.2, crb-3, F15A8.1, F17E9.2, let-522, clc-15, C15F1.1, K04G2.9, W02D9.2, F30A10.11, F09C8.1, ttr-3, cnp-2, itx-1, pals-31, Y79H2A.2, C18B2.5,
T25D3.3, linc-19, Y37D8A.16, D1086.7, nspe-4, F43D2.6, spp-25, F27D9.12, anp-1, C31H2.3, C10A4.4, fut-2, D1086.18, nssp-68, W01A8.8, F26E4.2, F49E12.8, Y66A7A.7, dbd-10, T19E7.6

Further genes annotated to more specific terms (1):
- pnc-1 (nicotinamidase)
